Organism: Homo sapiens
Source: ChEA3, ARCHS4 co-expression library
Content: the 300 genes whose expression follows the factor's most closely across public RNA-seq samples

Co-expressed genes (300):
GRPEL2P2, GAPDHP36, TMED10P1, TMED10P2, GAPDHP67, GAPDHP15, GAPDHP39, PROS2P, GAPDHP40, GAPDHP2, GAPDHP73, GAPDHP75, TAS2R63P, GAPDHP28, TAS2R19, GAPDHP61, GAPDHP71, GAPDHP21, GAPDHP69, GAPDHP52, GAPDHP45, POLR2C, NSMCE2, GAPDHP64, SLC35E4,
YARS2, GAPDHP33, CLYBL, ZNF491, MRM1, GAPDHP62, GAPDHP1, ETV4, ZNF71, GAPDHP44, GAPDHP38, PIH1D1, GAPDHP42, SPRY2, ELAVL1, SLC67A2, OTUD6B, GAPDHP65, KPTN, POFUT3, EIF2S2, GAPDHP63, ERAL1, GAPDHP24, VTI1A,
GPN2, PEX12, ADAT2, GAPDHP59, METTL8, GAPDHP46, ZNF346, RNF26, TMEM161BP1, FNTB, KCNJ14, PNO1, SUV39H1, PSMD11, CIAO3, GRPEL2, SRFBP1, NUDT13, UBE2K, RBM4, MRPL19, ORMDL1, DGKG, STX17, STX6,
QTGAL, ALKBH1, EIF4G2, LRRC57, GAPDHP58, CYP20A1, NTAQ1, LGALS3, ERCC8, ACTR1B, TMED10, PSMB1, TUBA1A, MINK1, RAB7A, JPT1, TRIM39, TMEM41A, FAABTP, GAPDHP70, PIGL, TLN1, PPCDC, ZIK1, TADA1,
PGGT1B, ZNF738, SLC2A13P1, ATAT1, DNM2, FAM151B, FAM120A, MYH9, PPP1R9B, GPKOW, ANXA11, PAFAH1B3, GAPDHP68, COQ10B, PSPHP1, HDAC2, YIPF3, FXYD5, LRP10, MPRIP, ATXN7L3, STAT6, CIC, TLE5, ZBTB7B,
TIMELESS, MLLT11, ZNF121, ELOVL6, OR8U1, ZNF138, ZNF383, FNBP1L, RPL31P54, FOSL2, PSPH, EHBP1L1, NUCB1, TPI1, ILF2, CHMP4B, UPF1, LZTS1, MACROH2A2, MGAT4B, GAPDHP60, TMEM161B, INF2, MTF2, INPPL1,
STN1, ZSCAN22, ZNF625-ZNF20, CIAPIN1, PPP6R1, EFHD2, TGFBR2, HNRNPUL1, CRMP1, ACTR2, PSMB5, PRKACA, TGOLN2, BOD1, LENG8, COQ10BP2, SNRNP40, FDFT1, LASP1, ESYT2, PPP3R1, TGFB1, ASF1A, CAST, TUBB2B,
MLLT6, CXADR, BCL2L2, HPF1, DNAJC5, SUN2, MBD2, SUPT6H, ABHD17A, IGF2R, FUNDC2, FBRS, WDTC1, SKI, MEF2D, SERF1B, PANX1, KLF13, KIF1C, CAPNS1, GRK2, NLRP9, USP11, RARS2, U2AF2,
WNK3, TRIM25, SBNO2, NIPSNAP1, VDAC3, NREP, HADHA, ATP5F1B, ZNF229, KHNYN, ERGIC1, MAGED4B, CENPB, LAMP1, RBM4B, POLB, OR5G1P, FXYD6, MYO9B, PRMT5, MCL1, ARF3, IFT52, TRAJ7, SRP9,
SF1, GSTA4, KDM2A, POP7, GNAI2, TMSB15A, ACAT2, WEE2, YTHDF2, GEMIN5, ISY1-RAB43, ARHGDIA, MTPN, PPP1R18, MARK2, SNRPN, ELF4, FAHD2CP, EBLN1, NLRP13, RAPGEF1, MBNL1, KPNA7, MRPL18, PRDX2,
GDF9, RAE1, RAB5C, ZNF627, CCT2, BLTP2, OOEP, PBX2, DGKZ, CAMTA2, ZBTB4, CHURC1-FNTB, MVP, TSG101, NLRP4, PIEZO1, RAN, CFAP20, CHPF2, IDH1, PACS1, SEPTIN9, RPL9P29, RXRA, ATP1A1,
AGPAT3, PLEKHM2, PRRC2A, ARAP1, ACTL8, PXN, WSB1, NARF, ZNF840P, PRKCSH, RPS5P3, SBF1, RFC5P1, RAB1B, KMT2D, CSRP2, NFIC, TUBB8P7, APEX1, NKAP, AKT1, ZNF260, DEFB128, HNRNPUL2, PICALM

Transcription factor: ZSCAN21 (zinc finger and SCAN domain containing 21)
